mir222
Homo sapiens, Harmonizome dataset GeneRIF Biological Term Annotations

Set type: biological term
Association: gene-biological term associations from literature-supported statements describing functions of genes
Measurement: association by literature curation

Genes (34):
- BBC3 (BCL2 binding component 3)
- CDKN1B (cyclin dependent kinase inhibitor 1B)
- DICER1 (dicer 1, ribonuclease III)
- DKK2 (dickkopf Wnt signaling pathway inhibitor 2)
- ESR1 (estrogen receptor 1)
- ETS1 (ETS proto-oncogene 1, transcription factor)
- HMGA1 (high mobility group AT-hook 1)
- HMGB1 (high mobility group box 1)
- ICAM1 (intercellular adhesion molecule 1)
- KIT (KIT proto-oncogene, receptor tyrosine kinase)
- KRAS (KRas proto-oncogene, GTPase)
- MET (MET proto-oncogene, receptor tyrosine kinase)
- MIR130A (microRNA 130a)
- MIR146B (microRNA 146b)
- MIR155 (microRNA 155)
- MIR15A (microRNA 15a)
- MIR16-1 (microRNA 16-1)
- MIR181A1 (microRNA 181a-1)
- MIR197 (microRNA 197)
- MIR200C (microRNA 200c)
- MIR203A (microRNA 203a)
- MIR21 (microRNA 21)
- MIR210 (microRNA 210)
- MIR221 (microRNA 221)
- MIR222 (microRNA 222)
- MIR29A (microRNA 29a)
- MIR328 (microRNA 328)
- MIR339 (microRNA 339)
- NUCLEOLIN (nucleolin multifunctional protein)
- RECK (reversion inducing cysteine rich protein with kazal motifs)
- SIRT1 (sirtuin 1)
- STAT3 (signal transducer and activator of transcription 3)
- STAT5A (signal transducer and activator of transcription 5A)
- ZBTB16 (zinc finger and BTB domain containing 16)
